Phenotype: resistance to chemicals: increased (NPD2560)
Species: Saccharomyces cerevisiae S288C
Database: Saccharomyces Genome Database phenotype annotations
Parent terms: is a resistance to chemicals: increased

Genes whose perturbation gives this phenotype (1):
- BEM2 (GTPase-activating protein BEM2): null, classical genetics, mild resistance to NPD2560 with an IC50 of 2.83 μg/ml compared to the wt control of 1.5 μg/ml PMID:42233670
